# opioid receptor binding

Organism: Bos taurus
Source: Gene Ontology annotations
Aspect: molecular function
Evidence codes: IBA biological aspect of ancestor; IEA electronic annotation

Binding to an opioid receptor.

Genes annotated directly (4):
- PDYN (prodynorphin): enables, IBA
- PNOC (prepronociceptin): enables, IBA
- NPFFR2 (neuropeptide FF receptor 2): enables, IEA
- PENK (proenkephalin): enables, IBA

Further genes annotated to more specific terms (1):
GNAO1

Identifier: GO:0031628
Parent terms: is a G protein-coupled receptor binding
Child terms with annotated genes: mu-type opioid receptor binding (1)
